Organism: Homo sapiens
Source: Human Phenotype Ontology gene annotations

Genes with this phenotype in their diseases (9):
- ZRSR2 (zinc finger CCCH-type, RNA binding motif and serine/arginine rich 2): orofaciodigital syndrome 21 (OMIM:301132, 1/7)
- HOXD13 (homeobox D13): Brachydactyly-syndactyly, Zhao type (ORPHA:93409, very frequent)
- MYCN (MYCN proto-oncogene, bHLH transcription factor): Feingold syndrome type 1 (ORPHA:391641, frequent)
- INTU (inturned planar cell polarity protein): orofaciodigital syndrome 17 (OMIM:617926, 1/1)
- RUNX2 (RUNX family transcription factor 2): cleidocranial dysplasia 1 (OMIM:119600); metaphyseal dysplasia-maxillary hypoplasia-brachydacty syndrome (OMIM:156510)
- GDF5 (growth differentiation factor 5): brachydactyly type A1C (OMIM:615072, 4/4); brachydactyly type C (OMIM:113100, 2/3)
- SRCAP (Snf2 related CREBBP activator protein): Floating-Harbor syndrome (OMIM:136140, 1/9)
- TBX5 (T-box transcription factor 5): Holt-Oram syndrome (OMIM:142900, 1/1)
- ERF (ETS2 repressor factor): Chitayat syndrome (OMIM:617180, 3/3)

Phenotype: Short middle phalanx of the 2nd finger
Hypoplasia (congenital reduction in size) of the middle phalanx of the second finger, also known as the index finger.
Identifier: HP:0009577
Synonyms: Brachymesophalangy II (finger); Hypoplastic middle index finger phalanx; Hypoplastic/small middle phalanx of the 2nd finger; Short middle bone of index finger
Parent terms: is a Short middle phalanx of finger; is a Short 2nd finger; is a Aplasia/Hypoplasia of the middle phalanx of the 2nd finger
